# myotube cell development involved in skeletal muscle regeneration

Organism: Mus musculus
Source: Gene Ontology annotations
Aspect: biological process
Evidence codes: IMP mutant phenotype

The process aimed at the progression of a myotube cell over time, from initial commitment of the cell to a specific fate, to the fully functional differentiated cell. This occurs as part of the process of skeletal muscle regeneration. Myotubes are multinucleated cells that are formed when proliferating myoblasts exit the cell cycle, differentiate and fuse.

Genes annotated directly (1):
- Tmem182 (transmembrane protein 182): involved in, IMP PMID:34427057

Identifier: GO:0014906
Parent terms: is a myotube cell development; part of myotube differentiation involved in skeletal muscle regeneration
